Haloperidol
Homo sapiens, Harmonizome dataset CTD Gene-Chemical Interactions

A compound composed of a central piperidine structure with hydroxy and p-chlorophenyl substituents at position 4 and an N-linked p-fluorobutyrophenone moiety. (Chemical Entities of Biological Interest Ontology, CHEBI_5613)

Link: http://ctdbase.org/detail.go?type=chem&acc=D006220
Set type: chemical
Association: gene-chemical associations by manual literature curation
Measurement: association by literature curation

Genes (90):
ABCB1, ABCC1, ABCG2, ADCY5, ADORA2A, BAX, BCL2, BCL2L1, BDNF, CALCA, CAMK2A, CAMK4, CAMKK1, CAMKK2, CASP3, CAT, CREB1, CTNNB1, CYP2D6, CYP3A4, CYP3A5, DRD1, DRD2, DRD3, DRD4,
DTNBP1, DVL3, EGR1, EGR2, ELK1, EPO, ERBB4, FOS, FOSB, FOSL1, FYN, GAD1, GAD2, GJA1, GNRH1, GRIN2A, GRIN2B, GSK3A, GSK3B, GSTP1, HMGCR, HSPG2, HTR2A, JUN, KCNA1,
KCNH2, KCNIP3, MAPK1, MAPK3, MAPK8, MCHR1, NFKB1, NPPA, NPY, NRG1, NTS, OPRM1, PDE10A, PDE1B, PDE4A, PENK, PPP1R1B, PPP3CA, PRKAR2A, PRKAR2B, PRKCB, PRL, RASGRF1, RELA, RELN,
RXRG, SLC17A6, SLC17A8, SLC18A2, SLC22A2, SLC6A3, SNAP25, SOD1, SOD2, SREBF2, TH, TNF, TOR1A, TP53, VLDLR
